ETYA CTD 00007037
Homo sapiens, Enrichr library DSigDB

Set type: genes related to a drug: targets, kinase assay hits, perturbation signatures and literature links
Resource: http://tanlab.ucdenver.edu/DSigDB/DSigDBv1.0/

Genes (24):
- APAF1 (apoptotic peptidase activating factor 1)
- APOBEC3G (apolipoprotein B mRNA editing enzyme catalytic subunit 3G)
- BAZ2B (bromodomain adjacent to zinc finger domain 2B)
- BLM (BLM RecQ like helicase)
- CES1 (carboxylesterase 1)
- DUSP1 (dual specificity phosphatase 1)
- DUSP3 (dual specificity phosphatase 3)
- EHMT2 (euchromatic histone lysine methyltransferase 2)
- EIF4G1 (eukaryotic translation initiation factor 4 gamma 1)
- EIF4H (eukaryotic translation initiation factor 4H)
- GRK2 (G protein-coupled receptor kinase 2)
- KAT2A (lysine acetyltransferase 2A)
- KDM4E (lysine demethylase 4E)
- MCL1 (MCL1 apoptosis regulator, BCL2 family member)
- PHOSPHO1 (phosphoethanolamine/phosphocholine phosphatase 1)
- PLA2G7 (phospholipase A2 group VII)
- POLB (DNA polymerase beta)
- POLK (DNA polymerase kappa)
- PPARA (peroxisome proliferator activated receptor alpha)
- PTPN7 (protein tyrosine phosphatase non-receptor type 7)
- RECQL (RecQ like helicase)
- SAE1 (SUMO1 activating enzyme subunit 1)
- UBA2 (ubiquitin like modifier activating enzyme 2)
- UBE2I (ubiquitin conjugating enzyme E2 I)
